Organism: Mus musculus (genes given as human orthologs)
Source: Harmonizome dataset MPO Gene-Phenotype Associations
Set type: phenotype
Association: gene-phenotype associations from phenotyping studies of knockout mice
Measurement: association by various assays depending on phenotype

Genes (120):
- ABL1 (ABL proto-oncogene 1, non-receptor tyrosine kinase)
- AEBP2 (AE binding protein 2)
- AGR2 (anterior gradient 2, protein disulphide isomerase family member)
- AHR (aryl hydrocarbon receptor)
- ANP32B (acidic nuclear phosphoprotein 32 family member B)
- ANXA1 (annexin A1)
- APC (APC regulator of Wnt signaling pathway)
- ARAF (A-Raf proto-oncogene, serine/threonine kinase)
- AXIN1 (axin 1)
- B3GNT6 (UDP-GlcNAc:betaGal beta-1,3-N-acetylglucosaminyltransferase 6)
- BCAM (basal cell adhesion molecule (Lutheran blood group))
- BDNF (brain derived neurotrophic factor)
- CBX2 (chromobox 2)
- CDX2 (caudal type homeobox 2)
- CEACAM1 (CEA cell adhesion molecule 1)
- CFTR (CF transmembrane conductance regulator)
- CYLD (CYLD lysine 63 deubiquitinase)
- DACT1 (dishevelled binding antagonist of beta catenin 1)
- EDN3 (endothelin 3)
- EDNRB (endothelin receptor type B)
- EFEMP1 (EGF-like fibulin extracellular matrix protein 1)
- EGFR (epidermal growth factor receptor)
- EPCAM (epithelial cell adhesion molecule)
- ERRFI1 (ERBB receptor feedback inhibitor 1)
- ESR2 (estrogen receptor 2)
- FERMT1 (FERM domain containing kindlin 1)
- FFAR2 (free fatty acid receptor 2)
- FGF10 (fibroblast growth factor 10)
- FGF9 (fibroblast growth factor 9)
- FGFR2 (fibroblast growth factor receptor 2)
- FPR2 (formyl peptide receptor 2)
- FREM1 (FRAS1 related extracellular matrix 1)
- GAST (gastrin)
- GDF11 (growth differentiation factor 11)
- GDNF (glial cell derived neurotrophic factor)
- GFUS (GDP-L-fucose synthase)
- GIMAP1-GIMAP5 (GIMAP1-GIMAP5 readthrough)
- GLI3 (GLI family zinc finger 3)
- GNAI2 (G protein subunit alpha i2)
- GUCA2A (guanylate cyclase activator 2A)
- GUCY1B1 (guanylate cyclase 1 soluble subunit beta 1)
- HDAC2 (histone deacetylase 2)
- HOXA13 (homeobox A13)
- HOXD13 (homeobox D13)
- HR (HR lysine demethylase and nuclear receptor corepressor)
- IGF2BP1 (insulin like growth factor 2 mRNA binding protein 1)
- IHH (Indian hedgehog signaling molecule)
- IL10 (interleukin 10)
- IL10RB (interleukin 10 receptor subunit beta)
- IL17RE (interleukin 17 receptor E)
- IL2 (interleukin 2)
- IL22 (interleukin 22)
- IL2RG (interleukin 2 receptor subunit gamma)
- IL6ST (interleukin 6 cytokine family signal transducer)
- JAK3 (Janus kinase 3)
- KIF26A (kinesin family member 26A)
- KIT (KIT proto-oncogene, receptor tyrosine kinase)
- KLF4 (KLF transcription factor 4)
- KLF5 (KLF transcription factor 5)
- KRAS (KRas proto-oncogene, GTPase)
- KRT8 (keratin 8)
- LEFTY2 (left-right determination factor 2)
- LOXL1 (lysyl oxidase like 1)
- LTB (lymphotoxin beta)
- LTBP4 (latent transforming growth factor beta binding protein 4)
- MAP3K8 (mitogen-activated protein kinase kinase kinase 8)
- MARK2 (microtubule affinity regulating kinase 2)
- MCM2 (minichromosome maintenance complex component 2)
- MGAT2 (alpha-1,6-mannosyl-glycoprotein 2-beta-N-acetylglucosaminyltransferase)
- MSH2 (mutS homolog 2)
- MUC2 (mucin 2, oligomeric mucus/gel-forming)
- MYC (MYC proto-oncogene, bHLH transcription factor)
- MYCN (MYCN proto-oncogene, bHLH transcription factor)
- NFIL3 (nuclear factor, interleukin 3 regulated)
- NFKB1 (nuclear factor kappa B subunit 1)
- NKX2-3 (NK2 homeobox 3)
- NLRP6 (NLR family pyrin domain containing 6)
- NR1H4 (nuclear receptor subfamily 1 group H member 4)
- NR5A2 (nuclear receptor subfamily 5 group A member 2)
- PCSK5 (proprotein convertase subtilisin/kexin type 5)
- PLAU (plasminogen activator, urokinase)
- PLG (plasminogen)
- PRKDC (protein kinase, DNA-activated, catalytic subunit)
- PTEN (phosphatase and tensin homolog)
- PTGS2 (prostaglandin-endoperoxide synthase 2)
- PYCARD (PYD and CARD domain containing)
- RAD23B (RAD23 nucleotide excision repair protein B)
- RASA1 (RAS p21 protein activator 1)
- RELA (RELA proto-oncogene, NF-kB subunit)
- RET (ret proto-oncogene)
- RORC (RAR related orphan receptor C)
- RUNX1T1 (RUNX1 partner transcriptional co-repressor 1)
- RUNX3 (RUNX family transcription factor 3)
- SALL4 (spalt like transcription factor 4)
- SAV1 (salvador family WW domain containing protein 1)
- SESTD1 (SEC14 and spectrin domain containing 1)
- SHH (sonic hedgehog signaling molecule)
- SLC12A2 (solute carrier family 12 member 2)
- SLC19A1 (solute carrier family 19 member 1)
- SLC26A3 (solute carrier family 26 member 3)
- SLC4A4 (solute carrier family 4 member 4)
- SLC5A1 (solute carrier family 5 member 1)
- SLC9A3 (solute carrier family 9 member A3)
- SLC9A8 (solute carrier family 9 member A8)
- SMAD3 (SMAD family member 3)
- SMAD4 (SMAD family member 4)
- SOX10 (SRY-box transcription factor 10)
- STK11 (serine/threonine kinase 11)
- STX2 (syntaxin 2)
- TCF7L2 (transcription factor 7 like 2)
- TGFB1 (transforming growth factor beta 1)
- TLR2 (toll like receptor 2)
- TLX2 (T cell leukemia homeobox 2)
- TMPO (thymopoietin)
- TP53 (tumor protein p53)
- TP63 (tumor protein p63)
- VDR (vitamin D receptor)
- VIPR1 (vasoactive intestinal peptide receptor 1)
- WNT5A (Wnt family member 5A)
- YIPF6 (Yip1 domain family member 6)

Gene list: abnormal large intestine morphology
any structural anomaly of the portion of the digestive tube extending from the ileocecal valve to the anus, consisting of the cecum, colon, rectum and anal canal (Mammalian Phenotype Ontology, MP_0000489)
Link: http://www.informatics.jax.org/searches/Phat.cgi?id=MP:0000489
